microRNA set: blood coagulation, intrinsic pathway (GO:0007597)
Species: Homo sapiens
Database: miEAA, GO Annotations indirect mature

microRNAs (120):
- hsa-miR-10a-5p
- hsa-miR-302a-3p
- hsa-miR-30c-1-3p
- hsa-miR-5698
- hsa-miR-150-5p
- hsa-miR-450a-1-3p
- hsa-miR-17-5p
- hsa-miR-92b-3p
- hsa-miR-106a-5p
- hsa-miR-302e
- hsa-miR-373-3p
- hsa-miR-6785-5p
- hsa-miR-3689b-3p
- hsa-miR-23a-3p
- hsa-miR-302d-3p
- hsa-miR-3934-5p
- hsa-miR-16-5p
- hsa-miR-7112-5p
- hsa-miR-6779-5p
- hsa-miR-222-3p
- hsa-miR-20a-5p
- hsa-miR-6821-3p
- hsa-miR-4528
- hsa-miR-887-5p
- hsa-miR-4727-5p
- hsa-miR-331-3p
- hsa-miR-520h
- hsa-miR-5584-5p
- hsa-miR-3614-5p
- hsa-miR-5001-3p
- hsa-miR-6778-3p
- hsa-miR-7106-5p
- hsa-miR-6794-5p
- hsa-miR-6797-5p
- hsa-miR-196a-5p
- hsa-miR-302b-3p
- hsa-miR-125a-3p
- hsa-miR-7846-3p
- hsa-miR-484
- hsa-miR-372-3p
- hsa-miR-200c-3p
- hsa-miR-4539
- hsa-miR-106b-5p
- hsa-miR-6780a-5p
- hsa-miR-6883-5p
- hsa-miR-103a-2-5p
- hsa-miR-6836-3p
- hsa-miR-31-5p
- hsa-miR-1249-5p
- hsa-miR-193b-3p
- hsa-miR-640
- hsa-miR-30c-2-3p
- hsa-miR-520a-3p
- hsa-miR-7111-5p
- hsa-miR-4728-5p
- hsa-miR-378a-5p
- hsa-miR-155-5p
- hsa-miR-765
- hsa-miR-6788-5p
- hsa-miR-520d-3p
- hsa-miR-615-3p
- hsa-miR-6790-3p
- hsa-miR-93-5p
- hsa-miR-6733-5p
- hsa-miR-526b-3p
- hsa-miR-20b-5p
- hsa-miR-92a-3p
- hsa-miR-590-5p
- hsa-miR-186-3p
- hsa-miR-4716-3p
- hsa-miR-6738-3p
- hsa-miR-7158-3p
- hsa-miR-1288-5p
- hsa-miR-382-3p
- hsa-let-7b-5p
- hsa-miR-6799-5p
- hsa-miR-5739
- hsa-miR-4474-3p
- hsa-miR-218-5p
- hsa-miR-520g-3p
- hsa-miR-6513-5p
- hsa-miR-520e-3p
- hsa-miR-6825-5p
- hsa-miR-30b-3p
- hsa-miR-3122
- hsa-miR-519d-3p
- hsa-miR-3913-5p
- hsa-miR-6500-3p
- hsa-miR-149-3p
- hsa-miR-7-5p
- hsa-miR-764
- hsa-miR-512-3p
- hsa-miR-302c-3p
- hsa-miR-708-3p
- hsa-miR-10b-5p
- hsa-miR-6870-5p
- hsa-miR-6739-5p
- hsa-miR-520b-3p
- hsa-miR-7108-5p
- hsa-miR-21-5p
- hsa-miR-1-3p
- hsa-miR-378a-3p
- hsa-miR-520c-3p
- hsa-miR-1273h-5p
- hsa-miR-6829-3p
- hsa-miR-6791-3p
- hsa-miR-3689a-3p
- hsa-miR-3153
- hsa-miR-3689c
- hsa-miR-4723-5p
- hsa-miR-383-3p
- hsa-let-7a-5p
- hsa-miR-324-5p
- hsa-miR-23b-3p
- hsa-miR-26b-5p
- hsa-miR-335-5p
- hsa-miR-7977
- hsa-miR-4779
- hsa-miR-149-5p
- hsa-miR-221-3p
